Organism: Homo sapiens
Source: Enrichr library Rare Diseases GeneRIF Gene Lists
Set type: genes associated with a disease
Resource: https://www.ncbi.nlm.nih.gov/gene/about-generif

Genes (9):
IFNG, IL12RB1, TNF, CD274, IFNGR2, IFNGR1, IL22RA2, SOCS1, TLR9

Gene list: Interferon gamma receptor 1 deficiency
